# foxc1

Organism: Homo sapiens
Source: Harmonizome dataset GeneRIF Biological Term Annotations
Set type: biological term
Association: gene-biological term associations from literature-supported statements describing functions of genes
Measurement: association by literature curation

forkhead box C1. This gene belongs to the forkhead family of transcription factors which is characterized by a distinct DNA-binding forkhead domain. The specific function of this gene has not yet been determined; however, it has been shown to play a role in the regulation of embryonic and ocular development. Mutations in this gene cause various glaucoma phenotypes including primary congenital glaucoma, autosomal dominant iridogoniodysgenesis anomaly, and Axenfeld-Rieger anomaly. [provided by RefSeq, Jul 2008] (NCBI Entrez Gene Database, 2296)

Genes (39):
ABCB1, ATM, BARX1, BMP4, BRCA1, C1QBP, CDH3, CDKN2A, CXCR4, CYP1B1, DCN, EPYC, ESR1, FBXW7, FGF19, FGF2, FOXC1, FOXC2, FOXO1, FOXP1, FOXP4, GATA3, GJA1, GSTP1, IGF2,
ITGB1, KERA, LUM, MEIS2, MIR204, MIR639, MLH1, MMP7, MYOC, PBX1, PITX2, PPP2R2B, PTEN, TGFB2
